Gene set: HPK1
Species: Homo sapiens
Database: Harmonizome dataset Kinase Library Serine Threonine Kinome Atlas
Description: mitogen-activated protein kinase kinase kinase kinase 1.  (NCBI Entrez Gene Database, 11184)
Set type: kinase
Association: substrate-kinase associations from high-thorughput phosphoproteomics data
Measurement: protein phosphorylation by PSPA

Genes (100):
- ALYREF (Aly/REF export factor)
- PKP3 (plakophilin 3)
- PKP1 (plakophilin 1)
- TNNI3 (troponin I3, cardiac type)
- KIAA1671 (KIAA1671)
- EHD4 (EH domain containing 4)
- EHD2 (EH domain containing 2)
- EGFR (epidermal growth factor receptor)
- RACGAP1 (Rac GTPase activating protein 1)
- FMNL2 (formin like 2)
- BCAR3 (BCAR3 adaptor protein, NSP family member)
- C11orf52 (chromosome 11 open reading frame 52)
- UTP15 (UTP15 small subunit processome component)
- PPP1R11 (protein phosphatase 1 regulatory inhibitor subunit 11)
- CCDC85C (coiled-coil domain containing 85C)
- PLXNB1 (plexin B1)
- WNK1 (WNK lysine deficient protein kinase 1)
- GRIA1 (glutamate ionotropic receptor AMPA type subunit 1)
- RPP38 (ribonuclease P/MRP subunit p38)
- MSN (moesin)
- LRCH2 (leucine rich repeats and calponin homology domain containing 2)
- VDR (vitamin D receptor)
- LIX1L (limb and CNS expressed 1 like)
- NF2 (NF2, moesin-ezrin-radixin like (MERLIN) tumor suppressor)
- KHDRBS1 (KH RNA binding domain containing, signal transduction associated 1)
- EIF2AK2 (eukaryotic translation initiation factor 2 alpha kinase 2)
- MSH6 (mutS homolog 6)
- ZNF687 (zinc finger protein 687)
- AMOT (angiomotin)
- FRMD4B (FERM domain containing 4B)
- AATF (apoptosis antagonizing transcription factor)
- MYH2 (myosin heavy chain 2)
- MYH1 (myosin heavy chain 1)
- PARVB (parvin beta)
- PARVA (parvin alpha)
- PI4KA (phosphatidylinositol 4-kinase alpha)
- ARHGAP17 (Rho GTPase activating protein 17)
- CASKIN2 (CASK interacting protein 2)
- SOCS6 (suppressor of cytokine signaling 6)
- ERBB2 (erb-b2 receptor tyrosine kinase 2)
- SHC1 (SHC adaptor protein 1)
- RDX (radixin)
- TNFRSF1A (TNF receptor superfamily member 1A)
- FCGR2A (Fc gamma receptor IIa)
- S1PR1 (sphingosine-1-phosphate receptor 1)
- ILK (integrin linked kinase)
- PLEKHA5 (pleckstrin homology domain containing A5)
- MYH13 (myosin heavy chain 13)
- WIPF2 (WAS/WASL interacting protein family member 2)
- GIPC1 (GIPC PDZ domain containing family member 1)
- FHOD1 (formin homology 2 domain containing 1)
- FGG (fibrinogen gamma chain)
- RICTOR (RPTOR independent companion of MTOR complex 2)
- INF2 (inverted formin 2)
- AEBP2 (AE binding protein 2)
- BAIAP2L1 (BAR/IMD domain containing adaptor protein 2 like 1)
- DVL3 (dishevelled segment polarity protein 3)
- MAP3K11 (mitogen-activated protein kinase kinase kinase 11)
- NUP93 (nucleoporin 93)
- RAB40C (RAB40C, member RAS oncogene family)
- TAMALIN (trafficking regulator and scaffold protein tamalin)
- ITGB4 (integrin subunit beta 4)
- NCKAP5L (NCK associated protein 5 like)
- SCN1A (sodium voltage-gated channel alpha subunit 1)
- SYT6 (synaptotagmin 6)
- GSDME (gasdermin E)
- ADAM10 (ADAM metallopeptidase domain 10)
- PPP1R13L (protein phosphatase 1 regulatory subunit 13 like)
- ABI2 (abl interactor 2)
- ABI1 (abl interactor 1)
- ADCY2 (adenylate cyclase 2)
- RASA1 (RAS p21 protein activator 1)
- EZR (ezrin)
- CYTH2 (cytohesin 2)
- MYOD1 (myogenic differentiation 1)
- INSR (insulin receptor)
- BRAF (B-Raf proto-oncogene, serine/threonine kinase)
- TNS2 (tensin 2)
- MMP14 (matrix metallopeptidase 14)
- KIF14 (kinesin family member 14)
- NOLC1 (nucleolar and coiled-body phosphoprotein 1)
- DGKG (diacylglycerol kinase gamma)
- FTSJ1 (FtsJ RNA 2'-O-methyltransferase 1)
- STK38 (serine/threonine kinase 38)
- RAPH1 (Ras association (RalGDS/AF-6) and pleckstrin homology domains 1)
- IRS4 (insulin receptor substrate 4)
- TTF1 (transcription termination factor 1)
- CASR (calcium sensing receptor)
- RALA (RAS like proto-oncogene A)
- NHERF1 (NHERF family PDZ scaffold protein 1)
- CARD9 (caspase recruitment domain family member 9)
- PPFIBP1 (PPFIB scaffold protein 1)
- JUP (junction plakoglobin)
- PUM2 (pumilio RNA binding family member 2)
- PUM1 (pumilio RNA binding family member 1)
- LIMK2 (LIM domain kinase 2)
- CGN (cingulin)
- KCNH2 (potassium voltage-gated channel subfamily H member 2)
- PTPN6 (protein tyrosine phosphatase non-receptor type 6)
- TRPV6 (transient receptor potential cation channel subfamily V member 6)
